# ZNF592 (zinc finger protein 592)

Organism: Homo sapiens
Source: ChEA3 tissue library, other lower GI
Content: genes co-expressed with the factor in samples of this tissue

Co-expressed genes (300):
KMT2D, CTDSP2, PRPF8, SRCAP, KDM2A, LARP1, PRRC2B, ARHGEF11, DDB1, ADD1, KDM3B, SEC24C, EP300, BLTP2, ARID1A, TRAPPC10, COPA, ADAR, GCN1, KHNYN, MAU2, CASC3, SIK3, PHF12, RAF1,
KDM5C, TRRAP, RAB5B, MAML1, CTNNA1, OR13E1P, ZC3H7B, ZBTB40, ASXL1, SNRNP200, SF3A1, ANKRD52, HDLBP, DIDO1, UBN1, CREBBP, MTMR3, HNRNPL, SIN3A, PI4KA, ERGIC1, HNRNPUL2-BSCL2, LDB1, SPEN, NCSTN,
QRICH1, BRPF3, SPTAN1, SENP3, DLST, TCAF1P1, ARHGAP35, SUPT6H, NDST1, MTOR, FYCO1, GNB1, GSE1, IGF2R, BRD1, SNX33, ZNF384, CHTF8, SMG7, LASP1, TNS3, UBR4, GBF1, RGP1, STAT5B,
UBE3C, FLNB, DHX38, ZNF609, GANAB, GPR107, ARHGEF7, KLF13, HTT, MACROH2A1, RP11-350J20.9, OSBP, ACIN1, SNX19, TCF20, TRPC4AP, DAB2IP, ANKFY1, HERC2, USP19, CTNND1, TRIO, ATXN2L, CYFIP1, MAP4,
ACLY, WDR1, TRANK1, AREL1, TMBIM6, MAST2, BCL2L2, MINK1, PTPRS, TBC1D3P5, DAG1, PCNX3, UNC13B, CNOT12, EXT2, MTA2, ELF4, VEGFA, MGAT5, CALCOCO1, NEO1, PPP4R1, NUP98, DCAF8, DOCK1,
SCMH1, SMCR8, AMBRA1, KIF13A, FAM168A, RBM15B, ITPR3, EIF4G1, CRKL, PRRC2A, TSC1, CPSF7, EIF4EBP2, EP400, TMEM164, PYGO2, AGRN, HDGF, BSDC1, MADD, COPG1, SUN1, POM121, RIPK1, MFN2,
TNRC18, EEF2, KIF3B, PTPRF, TTYH3, MPRIP, SMG5, ABL1, DCAF7, HECTD4, IGF1R, FLII, MYH9, PABPC1, DVL3, STAT2, ANKHD1-EIF4EBP3, WASH5P, ZMIZ1, EIF2AK1, HUWE1, MAPK1, ERBB2, LRIG1, PVR,
RP11-958N24.1, USP22, ISY1-RAB43, CERK, RAVER1, H6PD, MEIS3P2, PTPRM, CHD8, GTPBP2, MICAL3, CNOT1, XPO7, ATRN, SNX1, RBM33, MEGF8, ACVR1B, ACTG1, MCM3AP, TEX2, SEC31A, RAI1, ALDH18A1, ECPAS,
RPL23AP42, TLN1, TSNARE1, DDX23, MYORG, PIK3C2B, CTTN, SMAD3, RTL6, UBE4B, VPS26C, ZCCHC14, DDX42, UBE2Q1, NONO, DYNC1H1, SKI, AP2B1, SIK2, NBR1, PNMA1, GIT2, CEP170B, PSEN1, PLCG1,
SEC16A, CHD3, ATP2A2, TMEM248, IST1, TATDN2, RAPGEF1, VCL, CMIP, CABIN1, WWP2, TNS1, PIGS, GOLGA3, DUSP16, ATXN1L, LRP1, SMARCD1, MYH10, DNAH1, CAMSAP1, COL4A2, UBE2Z, ZDHHC5, LAMC1,
TTC28, ILRUN, ACACA, MTSS2, SEC24D, CDK9, KANK1, LAMB1, ATP8B2, AHNAK, TM9SF4, SGPL1, UBC, BCL9L, NOP9, POLG, ZXDC, SETD1B, PBX2, RP11-438J1.1, TENT4A, JOSD1, PARP4, INO80, MYO1E,
PAN2, TJP2, NYAP1, TGOLN2, CNNM4, RP11-45M22.4, ATP9A, ATP6V0A1, MBTPS1, TRAPPC14, ZNF687, MARCHF8, EIF4EBP1P1, LARP4B, GTF2IP4, SLC35E2B, MTCL2, CMTR1, EIF3L, STK35, COL4A5, NOMO1, CICP3, KANSL3, DCAF5
